# SMARCE1

Organism: Homo sapiens
Source: miEAA, TransmiR Transcription factors precursor

microRNAs (1):
- hsa-mir-4485
